microRNA set: RAB3IP
Species: Homo sapiens
Database: miEAA, NPInter mature

microRNAs (14):
hsa-miR-27b-3p, hsa-miR-452-3p, hsa-miR-4262, hsa-miR-340-5p, hsa-miR-151a-3p, hsa-miR-212-3p, hsa-miR-494-3p, hsa-miR-374a-3p, hsa-miR-103a-2-5p, hsa-miR-181b-3p, hsa-miR-369-3p, hsa-miR-182-3p, hsa-miR-543, hsa-miR-374b-3p
